tRNA-uridine 2-sulfurtransferase activity
Dictyostelium discoideum, Gene Ontology annotations

Catalysis of the reaction: AH2 + ATP + S-sulfanyl-L-cysteinyl-[protein] + uridine(34) in tRNA = 2-thiouridine(34) in tRNA + A + AMP + diphosphate + H+ + L-cysteinyl-[protein].

Identifier: GO:0103016
Parent terms: is a sulfurtransferase activity; is a catalytic activity, acting on a tRNA
Aspect: molecular function
Evidence codes: IDA direct assay; IEA electronic annotation; TAS traceable author statement

Genes annotated directly (3):
- ctu1 (ATP-binding domain-containing protein 3): enables, IDA PMID:32609816
- ctu2 (cytosolic thiouridylase subunit 2): contributes to, TAS PMID:32609816
- trmu (tRNA -methyltransferase): enables, IEA
